# L-arginine import across plasma membrane

Organism: Mus musculus
Source: Gene Ontology annotations
Aspect: biological process
Evidence codes: IBA biological aspect of ancestor; IDA direct assay; IEA electronic annotation; ISO sequence orthology

The directed movement of L-arginine from outside of a cell, across the plasma membrane and into the cytosol.

Genes annotated directly (5):
- Slc7a3 (solute carrier family 7 (cationic amino acid transporter, y+ system), member 3): involved in, IEA; ISO
- Slc22a2 (solute carrier family 22 (organic cation transporter), member 2): involved in, IEA; ISO
- Slc47a1 (solute carrier family 47, member 1): involved in, IEA
- Slc7a1 (solute carrier family 7 (cationic amino acid transporter, y+ system), member 1): involved in, IBA; ISO
- Slc7a2 (solute carrier family 7 (cationic amino acid transporter, y+ system), member 2): involved in, IBA; ISO | acts upstream of or within, IDA PMID:8195186; IDA PMID:8385111

Identifier: GO:0097638
Synonyms: L-arginine import into cell
Parent terms: is a amino acid import across plasma membrane; is a L-arginine transmembrane transport
